Nephroblastoma
Homo sapiens, Harmonizome dataset DISEASES Text-mining Gene-Disease Association Evidence Scores 2025

A kidney cancer that affects the kidneys and typically located_in children. (Human Disease Ontology, DOID_2154)

Set type: disease
Association: gene-disease associations from automated text-mining of biomedical literature
Measurement: association by text-mining

Genes (1135):
WT1, WTAP, AMER1, METTL14, METTL3, IGF2, ALKBH5, VIRMA, ALKBH1, FTO, NPHS1, SIX2, TP53, YTHDF1, ZC3H13, RBM15, YTHDC1, PAX2, NPHS2, DIS3L2, EWSR1, METTL16, CTNNB1, YTHDF2, MYCN,
CD99, SYNPO, PAX8, CALB2, PAX6, DICER1, CBLL1, CD99L2, YTHDF3, MYC, CDKN1C, SIX1, NR5A1, PODXL, RBM15B, YTHDC2, CD34, KRT7, PRAME, CITED1, CCN3, SMARCB1, HLA-A, CD8A, NCAM1,
PIK3CA, METTL5, AKT1, GPC3, MYOG, IGF2BP1, TGFB1, BASP1, WNT4, EYA1, HNRNPC, BCL2, DROSHA, TBX18, ENO2, CDH1, CTR9, EGFR, PIK3CG, DPP3, TERT, PIK3CB, IGF1R, PIK3CD, KIT,
PALB2, FLT3, MTOR, DGCR8, DYNC1I2, TCF21, ERBB2, LIN28B, CCND1, ESR1, GAPDH, CTAG1B, ZCCHC4, PTEN, NPM1, HNRNPA2B1, EGR1, MUC1, SYP, CD4, AFP, BRCA2, BIRC5, MYOD1, MSLN,
CD274, ABL1, SRY, KRAS, BRCA1, CDKN2A, IFNG, LIN28A, ACTB, RARA, PAX3, CEACAM5, KRT20, B3GAT1, CTCF, MAGEA3, IL2, POU6F2, IGF2BP2, GATA4, EZH2, CDC73, KRT5, LHX1, CD2AP,
ALB, TFE3, PTPRC, SOX2, TRIM28, NR0B1, SOX9, NF1, DNMT3A, STAT3, MLLT1, H3-3B, CSF2, ALK, TET2, NKX2-1, MME, BRAF, HMMR, CD44, RUNX1, CCN2, RBMX, HIF1A, PGR,
SALL1, PXDN, MDM2, IDH1, EGF, PXDNL, H3C12, IGF2BP3, IGF1, WTIP, METTL4, ACTN4, ELAVL1, TUT7, CD33, ALKBH3, TUT4, CD276, SNAI1, NANOG, DLK1, POU5F1, REN, H3-4, H3C13,
FOXO1, PECAM1, CTLA4, H3-5, HACE1, CEBPA, CASP3, FOXD1, GATA3, PDGFRA, BUB1B, ELP4, TNF, DNMT1, RUNX1T1, PDGFA, AXIN1, PHOX2B, SHH, SLC67A1, FN1, CD19, CCN1, FGF2, BAX,
KCNQ1, WDR20, FGF9, IL6, CEP57, NYNRIN, GDNF, CDX2, MEST, TRIP13, AMH, SMARCA4, DMRT1, EPCAM, ETV6, PAX7, MYH11, OSR1, JUN, PDPN, PMEL, WNT9B, SSX2, PTPRO, PRDM2,
INS, IDH2, ALDH1A2, HNF4A, PDGFRB, PROM1, AMACR, MAGEA1, HNRNPDL, GSK3B, KDR, CXCR4, PRRG4, TUT1, CD80, CDK4, SALL4, XPO5, EP300, KLF4, TNFRSF9, NOTCH1, NTRK3, CCK, ZEB1,
SRSF3, SRC, NTRK1, PCNA, TRMT112, CDH2, AR, NSUN2, MDK, CSF3, HRAS, ATM, FUT4, MYB, LMX1B, TLE1, PDCD1, ASXL1, FOXM1, CHGA, NRAS, LEF1, HDAC9, PARP1, CCN6,
CDKN1A, CCNA2, TCHP, IL15, MAT2A, FOXC1, HMGA2, CD28, FBXW7, GLI1, CRABP2, CDH17, DIS3, FGF8, BMP7, E2F1, SMAD3, CD86, LUZP2, HAVCR2, SWT1, PTCH1, PMS2, SNAI2, FOXL2,
FGF10, LHX9, ANXA5, AQP2, ZPR1, KMT2A, CCND2, BARD1, HDAC1, MMP9, ZFPM2, FGF4, NOP2, PRTN3, MAPK3, AGO2, BMP4, TRPC6, MLLT3, MPPED2, BCL2L1, PAF1, IL3RA, WNT5A, MSH2,
IFNA1, NTRK2, MLH1, CHEK2, IGF2R, CCNB3, SMAD2, HNF1B, NUTM2B, FGF5, TRMT6, ATRX, FGF18, FGF20, YWHAE, AXIN2, IL1B, RSPO1, NKX2-2, FRS2, PIK3C3, CDK2, PLCE1, AQP1, TET1,
MMP2, NAPSA, EMX2, PHLDA2, NES, SMAD4, MET, MSH6, IDO1, NFKB1, FGF3, TARBP2, FGF17, MEIS1, FGF7, EGR2, DVL1, FGF6, PTGER4, SDHC, RET, ZNF224, KEAP1, FGF22, CIAO1,
ARID1A, CCN4, RASSF1, FGF16, PLAG1, KRT8, BCR, NNAT, IL13RA2, OSR2, CDKN1B, RPL10, CD247, TET3, SOCS2, PTPN11, FOXP3, GATA2, DKK1, SOX10, WNT3A, PLAGL1, DNMT3B, TGM1, E2F3,
KRT19, BDNF, EPHA2, TOP2A, PPARG, TRDMT1, DEPDC1, ETS1, ASPSCR1, ALYREF, BTRC, LRP2, CCL2, AURKA, HGF, BMI1, WNT1, LAG3, MAGEA4, IL10, EPO, COMMD3-BMI1, CXCL12, SRSF2, TWIST1,
CCNB1, GATA1, DUX4, EGR4, SALL2, CD24, CDK1, PBX1, PAWR, IL4, MGMT, TGFB2, TRIM37, ALDH1A1, IL7, THBD, FOS, SIRT1, C10orf71, CEP70, CD40, CCN5, HOXA11, DCDC1, SRSF10,
GZMB, YAP1, FCGR3A, DIS3L, LMO1, YIPF2, FLT1, PBRM1, ETV4, HSD3B1, MCL1, HOXA9, ANPEP, KLRK1, MMUT, YBX1, FCGR3B, JAK2, CDK6, PEG3, RHD, TRMT61B, GPC1, TNFRSF4, VIM,
TJP1, CREBBP, CCR7, SNRPN, DNTT, NUP98, UMOD, PDCD1LG2, HOXD11, PITX2, ITGAM, CREB1, TNFRSF8, DDX1, AGT, KITLG, WNT11, IGFBP3, RAD51, STAT5A, METTL1, CYP19A1, SUZ12, FSHB, SETD2,
ASB2, EPAS1, CD68, SLC2A1, KDM1A, STAT5B, FOXO3, KDM6A, WDR4, THY1, FZD7, STAT1, FASLG, PIP, CSNK1A1, MAF, CDKN3, U2AF1, SRPK1, IGFBP2, SP1, RHOA, HDGF, HSPA4, JAG1,
KMT2C, B2M, SSX1, KAT2B, ADAR, CD38, CXCL8, TSC2, CDH3, SOX4, GNAS, NONO, EYA2, CD70, CCNE1, CLEC12A, NF2, CDKN2B, CA9, NEIL2, CALD1, TYR, BCL2L11, PEG10, LRP6,
CBX2, GTF3A, NFE2L2, CUL3, KAT2A, TAGLN, CCNA1, FGFR1, CDC42, FASN, PAX5, FMR1, MEN1, DOT1L, CCNL2, ABCB1, ZEB2, NSD1, TRUB1, KRT18, PDGFB, GATA6, DKC1, PUS1, RPS6KB1,
MEX3A, THBS1, BRD4, SATB2, AXL, POMC, PRF1, SQSTM1, MLANA, TLR4, PIWIL1, ZFP57, TRMT61A, ISL1, MYCL, SDHB, ETV1, COQ8B, PTK2, DDX4, MYH14, GPC2, SFRP1, TCF4, ITGB1,
LGR5, YEATS2, PTGS2, AMHR2, CASP8, TFEB, FGFR2, MB, FXR1, LEO1, KIF20A, ADAM19, HSP90AB1, BAALC, HSP90AA1, LIF, CSF1R, CYP11A1, CUL1, TGFA, AKT3, LHCGR, CD47, TIGIT, PCDHGC3,
NXF1, NOTCH2, HDAC2, CTCFL, CHEK1, EIF4E, DMRT2, SKP1, POTEF, XIAP, HMBOX1, PRRC2A, INF2, MYF5, NMD3, TCF3, ZNF501, ZNF44, MEIOC, INSR, TMSB4X, APC, DNAH8, XPO1, FH,
GPC4, THRAP3, PLK1, H2BC21, CDH16, TGFBR1, DMRT3, CYP17A1, LRP5, FGFR4, U2AF2, APOL1, CD22, ZNF629, CD83, SELL, CITED2, CASP9, ZNF763, ZNF436, RTF1, PUS7L, FANCA, RBMXL3, YY1,
MAZ, REST, MEX3D, LAMP1, ZNF569, KIRREL1, ITGA8, ZNF274, BUB1, MDM4, KLK3, GRB10, PUSL1, PUS7, HAVCR1, FGF13, EIF3H, COL4A3, ARG1, PHLPP2, RTL1, LMO2, MITF, GLIPR1, NR2F2,
ENG, TNFSF9, SLC12A1, STIM1, GLB1, FOLR1, VWF, EGR3, TGFBR2, HNF1A, HDAC4, SS18, KMT2D, C1orf21, UBN1, ALPP, RBMXL1, PKM, AGO1, MAGEC2, COQ6, MAGED4B, DPEP1, CD27, MAGED4,
TP73, SRSF1, COL1A1, PIWIL4, PATZ1, AFF1, PRKDC, NSUN6, NGFR, GATA5, GFAP, RBMXL2, SLIT3, KDM3B, PRKCA, MAP3K4, SERPINE1, BMP2, PABPC1, NSUN5, IRX2, ST8SIA4, SOX8, CD7, ZNF2,
ELF3, UPK3B, GJA1, TDG, SERPINB5, SMARCAL1, TBL1X, MMP7, S1PR2, IL3, CSF1, CD40LG, PPARGC1A, GRB2, FSHR, ZBTB16, CST3, SPRED2, WNT7A, COQ2, IGFBP1, IRX3, CBFB, NSUN3, BBS9,
XRN1, ERBB3, EXT2, HMOX1, TK2, CDC20, NT5E, LOX, ERBB4, PUS10, HK2, SKP2, NUTM2E, EHMT2, CD69, ABO, ABCC1, TBP, H2AC20, ICAM1, H2AC18, PUS3, RYK, CAV1, SPI1,
PDCD4, AREG, STK11, AMER2, PTN, FGFR3, ITGAX, VCAM1, POSTN, NSUN4, SLCO6A1, RELA, CDH5, PTGDR, AMER3, ANO1, ACE, ZDBF2, RPUSD1, CCL5, MN1, SFRP2, FZD10, DHH, MAFB,
SPP1, PRMT5, IL1A, S1PR3, ZNF219, GFRA1, BMPER, TMC6, FCGR1A, SMAD7, BECN1, DEK, EIF3C, NUTM1, CYP1B1, MECP2, CEBPB, TRMT10C, FANCD2, IFNA2, RB1, RAD51C, ASPG, TCF7L2, AKT2,
ZNF174, CD9, IFNB1, UHRF1, EYA3, ZBTB33, SIM1, MAP2K1, LATS1, CRP, CLDN7, TOP2B, CLDN1, CYCS, SPRY1, BAP1, WNT7B, MZF1, IRS1, STAT6, JAK1, CD163, NEIL1, LY75, LGALS4,
NUF2, IDO2, RAD50, TEK, LY75-CD302, RUNX2, MYH9, CPSF6, LDHA, UROD, BCL6, RARG, CCNB2, H2AX, HDAC3, IL11, VHL, LCN2, TLR3, H3-3A, ITGA3, ARG2, AGO4, FZD2, CXCL10,
SPARC, FLT4, DIO3, SETDB1, FSCN1, PAX1, L1CAM, OLIG2, CCR2, BCORL1, CDH11, TRAF6, SOSTDC1, FEN1, SDC1, NQO1, DDX3X, CLEC9A, PARD6B, TNNT2, SOX11, EIF2AK3, FLT3LG, FUS, FZD9,
RAD21, WIF1, FXR2, ABCG2, SPIN4, RBBP7, FYN, ERCC1, NGF, SSX2B, TWSG1, PTH, SND1, S100A4, DDX46, WNT2, HOXB4, VSIR, POLE, GLI2, FANCC, SOX17, ENO1, ATF3, EPHB2,
ZBTB4, MEOX2, FAS, DUSP6, AFF4, MAGEA2B, SCARB2, ROS1, SCGB2A2, IL17A, TNFRSF1A, ALX4, HSD17B3, STAG2, RBPJ, LY6S-AS1, SDHA, LEP, FOXC2, HEY1, PRKACB, AGO3, EIF4G1, ROBO1, VEGFC,
RASA1, DKK2, FZD5, TLX1, NCOR2, SOX3, L2HGDH, MAPK1, PCIF1, SLIT2, LYPD1, RIDA, CXXC5, SOCS1, LAMTOR5, PRKACA, GAS1, CLDN11, SOS1, SIRPA, HIC1, IKBKB, MSX1, MCAM, TLR7,
YEATS4, SPAG11A, RBX1, TAGLN3, FLCN, SYCP3, UPK3A, FOSL1, CENPE, TRIM44, ATG7, IRF1, EEF2, PIK3R1, SCARB1, HOXA13, AHR, PRKACG, MKI67, PTTG1, BCL2A1, DCP2, PCDHGA3, BCOR, KLF6,
CBL, EIF4G2, NAB2, OR4L1, SHC1, TOP1, BCLAF1, TNFSF10, ATG5, IFNA17, PTBP1, WEE1, CNOT1, ACVR2B, LGR4, ZSCAN26, CDYL, EVPL, STRA8, SIRT6, IL15RA, MPO, CD226, PRMT1, MLLT10,
EIF4A3, PRDM1, IKZF1, KHSRP, NCR3, LMNA, FZD8, UCHL1, LCK, STAR, YIPF1, NAP1L4, GSTP1, IRX6, RNF167, HOXD10, TAGLN2, NR5A2, PDGFC, MUC16, CD59, ZSCAN1, IRF8, HNRNPK, COLEC10,
ELF5, RAG2, CLDN4, ZMYM1, WNT3, CCNE2, KAT5, CD36, TP53BP1, DMTF1, HEMK2, HDAC6, TSSC4, GPR180, H4C6, CISH, TRUB2, IMMP1L, AURKB, CD5, CYP3A4, IL18, SLC6A6, CDK9, MAPK8,
FZD1, WNT8B, TIMP3, GNRH1, CRK, NPY, FOLH1, OGG1, KHDRBS1, LY6K, SULF1, LOC102723407, PDSS2, FGF1, KAT6A, PVR, DKK4, ROBO2, ERCC2, CUBN, DIRAS3, COL4A4, CALR, BBOX1, ETS2,
CCND3, BUB3, TNRC6A, CHD4, CXCR2, MECOM, FLI1, MEF2C, MLLT11, ERVW-1
